Melnick-Needles syndrome
Drosophila melanogaster, Alliance of Genome Resources disease annotations

An otopalatodigital syndrome spectrum disorder characterized by short stature, facial dysmorphism, osseous abnormalities involving the majority of the axial and appendicular skeleton resulting in impaired speech and masticatory problems that has material basis in heterozygous or hemizygous mutation in the FLNA gene on chromosome Xq28.

Identifier: DOID:0111788
Synonyms: Melnick Needles Osteodysplasty; MNS; Osteodysplasty of Melnick and Needles
Parent terms: is a X-linked monogenic disease; is a otopalatodigital syndrome spectrum disorder
Evidence codes: IEA electronic annotation

Associated genes (1):
- cher (cheerio): implicated via orthology, IEA based on FLNA (Hsa)
